serotonin-activated cation-selective channel complex (GO:1904602)
Homo sapiens, miEAA, GO Annotations indirect mature

microRNAs (3):
hsa-miR-4699-3p, hsa-miR-510-5p, hsa-miR-9-5p
